ZSCAN9 (Homo sapiens): relations recorded in curated interaction databases

ZSCAN9 interacts with AIRIM (IntAct/BioGRID) [PMID 32296183]; FBXO17 (IntAct/BioGRID) [PMID 32296183]; FHL2 (IntAct/BioGRID) [PMID 32296183]; GEM (IntAct/BioGRID) [PMID 32296183]; GFAP (IntAct) [PMID 32814053]; GRN (IntAct) [PMID 32814053]; HNF4A (BIND) [PMID 14988562]; HTRA2 (IntAct) [PMID 32814053]; HTT (IntAct) [PMID 32814053]; JPH3 (IntAct) [PMID 32814053]; KAT5 (IntAct) [PMID 32814053]; KIF1B (IntAct) [PMID 32814053]; LMO3 (IntAct/BioGRID) [PMID 32296183, 32814053]; MAGEH1 (IntAct/BioGRID) [PMID 25416956]; MYC (BIND) [PMID 12808131]; NEFL (IntAct) [PMID 32814053]; PPIA (IntAct) [PMID 32814053]; PRKCA (IntAct) [PMID 32814053]; PRMT6 (IntAct/BioGRID) [PMID 23455924]; PRPS1 (IntAct) [PMID 32814053]; SCAND1 (BioGRID) [PMID 33961781]; SETDB1 (IntAct) [PMID 32814053]; SP110 (IntAct/BioGRID) [PMID 20211142]; SPRED1 (IntAct) [PMID 32814053]; SRPK2 (IntAct/BioGRID) [PMID 25416956, 32296183].
ZSCAN9 interacts with SUV39H1 (IntAct/BioGRID) [PMID 23455924]; TFF3 (BioGRID) [PMID 20499178]; WFS1 (IntAct) [PMID 32814053]; YWHAG (IntAct) [PMID 32814053]; ZDHHC17 (IntAct/BioGRID) [PMID 24705354]; ZKSCAN8 (BioGRID) [PMID 33961781]; ZNF24 (BioGRID) [PMID 26186194, 33961781]; ZNF446 (IntAct/BioGRID/HPRD) [PMID 16189514, 20211142, 25416956, 31515488, 32296183, 33961781]; ZSCAN22 (IntAct/BioGRID) [PMID 32296183]; ZSCAN23 (IntAct/BioGRID) [PMID 32296183].